spondylometaphyseal dysplasia corner fracture type
Rattus norvegicus, Alliance of Genome Resources disease annotations

A spondylometaphyseal dysplasia characterized by flake-like, triangular, or curvilinear ossification centers at the edges of irregular metaphyses that simulate fractures that has material basis in heterozygous mutation in FN1 on chromosome 2q35.

Identifier: DOID:0112297
Synonyms: SMDCF; spondylometaphyseal dysplasia, Sutcliffe type
Parent terms: is a autosomal dominant disease; is a spondylometaphyseal dysplasia; is a Tibial Fractures; is a Growth Disorders
Evidence codes: IEA electronic annotation

Associated genes (1):
- Fn1 (fibronectin 1): implicated via orthology, IEA based on FN1 (Hsa)
